Curated Gene Ontology annotations of one organism
Evidence codes: EXP inferred from experiment; IDA direct assay

symbiont-mediated cytolysis of host cell (biological process, GO:0001897)
- Q8SDS7 (Endolysin LytA): involved in, IDA PMID:17054440; involved in, IDA PMID:17085695

N-acetylmuramoyl-L-alanine amidase activity (molecular function, GO:0008745)
- Q8SDS7: enables, EXP PMID:10336488

Organism: Staphylococcus phage phi 11
